# positive regulation of T cell homeostatic proliferation

Organism: Rattus norvegicus
Source: Gene Ontology annotations
Aspect: biological process
Evidence codes: ISO sequence orthology

Any process that activates or increases the rate or extent of resting T cell proliferation.

Genes annotated directly (1):
- Cd24 (CD24 molecule): acts upstream of or within, ISO

Identifier: GO:0042103
Synonyms: positive regulation of resting T cell proliferation; positive regulation of T lymphocyte homeostatic proliferation; positive regulation of T-cell homeostatic proliferation; positive regulation of T-lymphocyte homeostatic proliferation; up regulation of T cell homeostatic proliferation; up-regulation of T cell homeostatic proliferation
Parent terms: is a positive regulation of T cell proliferation; is a regulation of T cell homeostatic proliferation
Regulates: positively regulates T cell homeostatic proliferation
